Set: BIOCARTA_IL12_PATHWAY
Species: Mus musculus
Database: MSigDB 2026.2.Mm, BioCarta pathways
Description: IL12 and Stat4 Dependent Signaling Pathway in Th1 Development. Interleukin-12 (IL-12) promotes cell-mediated immunity by inducing Th1 cell differentiation and activation of both T cells and NK cells. Dendritic cells and macrophages in peripheral tissues act as antigen presenting cells and secrete IL-12 as one component of the antigen response, Th1 differentiation. The role of IL-12 in cellular immunity is largely mediated by the STAT-4 transcription factor. STAT-4 is essential for IL-12 activity and the phenotype of mice lacking STAT-4 is very similar to the phenotype of mice lacking the IL-12 receptor or IL-12. The role of IL-12 in Th1 differentiation may not be to induce the Th1 cell fate, but to stimulate growth of cells determined for the Th1 cell fate by the T-bet transcription factor. Several signaling pathways contribute to IL-12 activation of STAT-4 to regulate cell-mediated immune responses. The JAK kinases such as JAK2 and TYK2 interact with the activated IL-12 receptor and tyrosine phosphorylate the IL-12 receptor and STAT-4. IL-12 also activates a map kinase pathway activating the map kinase kinase MKK6 and p38. Phosphorylation of STAT-4 on serine 721 by p38 contributes to the full transcriptional activation of genes by STAT-4. Some of the events downstream of IL-12 appear to include genes activated indirectly by STAT-4, such as genes activated by the transcription factor ERM. ERM is in the Ets family of transcription factors, is activated by IL-12 and activates IL-12 inducible genes such as Interferon-gamma that are not activated by STAT-4 itself. Interferon-gamma transcription in T cells is also activated by other signals such as from the T cell receptor. Other proteins activated transcriptionally downstream of IL-12 and STAT-4 include the chemokine receptor CCR5 and IL-18 and its receptor. Some viruses, including HIV, repress cell-mediated immunity by blocking IL-12 signaling.

Members (19):
- Mapk14 (mitogen-activated protein kinase 14)
- Jun (Jun proto-oncogene, AP-1 transcription factor subunit)
- Stat4 (signal transducer and activator of transcription 4)
- Cd3g (CD3 antigen, gamma polypeptide)
- Etv5 (ets variant 5)
- Il18 (interleukin 18)
- Ccr5 (C-C motif chemokine receptor 5)
- Tyk2 (tyrosine kinase 2)
- Il12rb2 (interleukin 12 receptor, beta 2)
- Cd3d (CD3 antigen, delta polypeptide)
- Il18r1 (interleukin 18 receptor 1)
- Cd247 (CD247 antigen)
- Cd3e (CD3 antigen, epsilon polypeptide)
- Cxcr3 (C-X-C motif chemokine receptor 3)
- Il12rb1 (interleukin 12 receptor, beta 1)
- Ifng (interferon gamma)
- Mapk8 (mitogen-activated protein kinase 8)
- Map2k6 (mitogen-activated protein kinase kinase 6)
- Jak2 (Janus kinase 2)
